positive regulation of hyaluranon cable assembly (GO:1900106)
Homo sapiens, miEAA, GO Annotations indirect mature

microRNAs (52):
- hsa-miR-1-3p
- hsa-miR-215-5p
- hsa-miR-302c-3p
- hsa-miR-3170
- hsa-miR-372-3p
- hsa-miR-34a-5p
- hsa-miR-3163
- hsa-miR-193b-5p
- hsa-miR-192-5p
- hsa-miR-326
- hsa-miR-5582-3p
- hsa-miR-542-3p
- hsa-miR-4772-3p
- hsa-miR-548j-3p
- hsa-miR-302d-3p
- hsa-miR-4284
- hsa-miR-548x-3p
- hsa-miR-330-5p
- hsa-miR-25-3p
- hsa-miR-4667-5p
- hsa-miR-6855-5p
- hsa-miR-514b-3p
- hsa-miR-519c-3p
- hsa-miR-6890-3p
- hsa-miR-8089
- hsa-miR-4700-5p
- hsa-miR-302e
- hsa-miR-137-3p
- hsa-miR-520d-3p
- hsa-miR-22-3p
- hsa-miR-519a-3p
- hsa-miR-520c-3p
- hsa-miR-548ah-3p
- hsa-miR-548aj-3p
- hsa-let-7b-5p
- hsa-miR-519b-3p
- hsa-miR-520e-3p
- hsa-miR-637
- hsa-miR-24-3p
- hsa-miR-548am-3p
- hsa-miR-302b-3p
- hsa-miR-520a-3p
- hsa-miR-520b-3p
- hsa-miR-143-5p
- hsa-miR-302a-3p
- hsa-miR-7155-5p
- hsa-miR-342-3p
- hsa-miR-373-3p
- hsa-miR-1304-3p
- hsa-miR-548aq-3p
- hsa-miR-514a-3p
- hsa-miR-548ae-3p
